Organism: Homo sapiens
Source: CellMarker 2.0
Tissue: Spleen
Condition: normal

Marker genes (8):
- HLA-DQA1 (major histocompatibility complex, class II, DQ alpha 1): experiment (PMID 32351704)
- FCER1A (Fc epsilon receptor Ia): experiment (PMID 32351704)
- PPA1 (inorganic pyrophosphatase 1): experiment (PMID 32351704)
- HLA-DQ: experiment (PMID 31474513)
- HLA-DQB1 (major histocompatibility complex, class II, DQ beta 1): experiment (PMID 32351704)
- CD1C (CD1c molecule): experiment (PMID 31892341, 32351704)
- CLEC10A (C-type lectin domain containing 10A): experiment (PMID 31892341)
- FcεRIα: experiment (PMID 31474513)

Cell type: Conventional dendritic cell 2(cDC2), Spleen
Papers: Single-Cell Analysis of Human Mononuclear Phagocytes Reveals Subset-Defining Markers and Identifies Circulating Inflammatory Dendritic Cells. Immunity 2019 (PMID 31474513) | scRNA-seq assessment of the human lung, spleen, and esophagus tissue stability after cold preservation. Genome biology 2020 (PMID 31892341) | Single-cell RNA sequencing reveals the heterogeneity of liver-resident immune cells in human. Cell discovery 2020 (PMID 32351704)
